microRNA set: GO0014704 intercalated disc
Species: Rattus norvegicus
Database: miEAA, miRWalk GO mature

microRNAs (3):
- rno-miR-1-3p
- rno-miR-124-3p
- rno-miR-29b-3p
